Transcription factor: CHD8 (chromodomain helicase DNA binding protein 8)
Organism: Homo sapiens
Source: TFLink, small- and large-scale evidence (part 1 of 4)

Targets (14361):
A2M, AAAS, AACS, AADAC, AADAT, AAGAB, AAK1, AAMDC, AAMP, AANAT, AAR2, AARS1, AARS2, AARSD1, AASDH, AASDHPPT, AASS, AATF, ABAT, ABCA1, ABCA12, ABCA13, ABCA2, ABCA3, ABCA4,
ABCA5, ABCA7, ABCA8, ABCA9, ABCB1, ABCB10, ABCB11, ABCB4, ABCB6, ABCB7, ABCB8, ABCB9, ABCC10, ABCC11, ABCC12, ABCC2, ABCC4, ABCC5, ABCC9, ABCD1, ABCD2, ABCD3, ABCD4, ABCE1, ABCF2,
ABCF3, ABCG2, ABCG4, ABCG5, ABHD1, ABHD10, ABHD11, ABHD12, ABHD12B, ABHD13, ABHD14A, ABHD14A-ACY1, ABHD14B, ABHD15, ABHD16A, ABHD16B, ABHD17A, ABHD17B, ABHD17C, ABHD18, ABHD2, ABHD3, ABHD4, ABHD5, ABHD6,
ABHD8, ABI1, ABI2, ABI3, ABITRAM, ABL1, ABL2, ABLIM1, ABLIM2, ABLIM3, ABR, ABRACL, ABRAXAS2, ABT1, ABTB1, ABTB2, ABTB3, ACAA1, ACAA2, ACACA, ACACB, ACAD10, ACAD11, ACAD8, ACAD9,
ACADL, ACADM, ACADSB, ACADVL, ACAN, ACAP1, ACAP2, ACAP3, ACAT1, ACAT2, ACBD3, ACBD4, ACBD5, ACBD6, ACBD7, ACD, ACE, ACE2, ACER1, ACER2, ACER3, ACIN1, ACKR1, ACKR2, ACKR3,
ACLY, ACO1, ACO2, ACOT11, ACOT12, ACOT13, ACOT6, ACOT7, ACOT8, ACOT9, ACOX1, ACOX2, ACOX3, ACP1, ACP2, ACP6, ACR, ACRV1, ACSF2, ACSF3, ACSL1, ACSL3, ACSL4, ACSL6, ACSM4,
ACSM5, ACSS2, ACSS3, ACTA1, ACTA2, ACTB, ACTC1, ACTG1, ACTL6A, ACTL6B, ACTMAP, ACTN1, ACTN2, ACTN3, ACTN4, ACTR10, ACTR1A, ACTR1B, ACTR2, ACTR3, ACTR3B, ACTR3C, ACTR5, ACTR6, ACTR8,
ACTRT3, ACVR1, ACVR1B, ACVR1C, ACVR2A, ACVR2B, ACVRL1, ACY1, ACYP1, ACYP2, ADA, ADA2, ADAD2, ADAM10, ADAM11, ADAM15, ADAM17, ADAM19, ADAM21, ADAM22, ADAM23, ADAM28, ADAM29, ADAM32, ADAM9,
ADAMTS1, ADAMTS10, ADAMTS12, ADAMTS15, ADAMTS17, ADAMTS18, ADAMTS19, ADAMTS2, ADAMTS20, ADAMTS3, ADAMTS5, ADAMTS6, ADAMTS7, ADAMTS8, ADAMTS9, ADAMTSL1, ADAMTSL2, ADAMTSL4, ADAMTSL5, ADAP1, ADAP2, ADAR, ADARB1, ADAT1, ADAT2,
ADAT3, ADCK1, ADCK2, ADCY1, ADCY2, ADCY3, ADCY5, ADCY6, ADCY7, ADCY8, ADCY9, ADCYAP1, ADD1, ADD2, ADD3, ADGB, ADGRA2, ADGRA3, ADGRB1, ADGRB2, ADGRB3, ADGRD2, ADGRE3, ADGRF2P, ADGRF3,
ADGRF4, ADGRG1, ADGRG6, ADGRL1, ADGRL2, ADGRL3, ADGRL4, ADGRV1, ADH1A, ADH4, ADH5, ADHFE1, ADI1, ADIG, ADIPOQ, ADIPOR1, ADIPOR2, ADIRF, ADISSP, ADK, ADM, ADM5, ADNP, ADNP2, ADO,
ADORA1, ADORA2A, ADORA2B, ADPGK, ADPRHL1, ADPRM, ADPRS, ADRA1B, ADRA1D, ADRA2A, ADRA2B, ADRA2C, ADRM1, ADSL, ADSS1, ADSS2, ADTRP, AEBP1, AEBP2, AEN, AFAP1, AFAP1L1, AFAP1L2, AFDN, AFF1,
AFF3, AFF4, AFG1L, AFG2A, AFG2B, AFG3L2, AFMID, AFTPH, AGA, AGAP1, AGAP2, AGAP3, AGBL2, AGBL3, AGBL4, AGBL5, AGFG1, AGFG2, AGGF1, AGK, AGL, AGMAT, AGMO, AGO1, AGO2,
AGO3, AGO4, AGPAT1, AGPAT2, AGPAT3, AGPAT4, AGPAT5, AGPS, AGR3, AGRN, AGTPBP1, AGTR1, AGTRAP, AGXT2, AHCTF1, AHCY, AHCYL1, AHCYL2, AHI1, AHNAK, AHR, AHRR, AHSA1, AHSA2P, AIDA,
AIF1L, AIFM1, AIFM2, AIG1, AIM2, AIMP1, AIMP2, AIP, AIPL1, AIRIM, AJAP1, AJM1, AJUBA, AK1, AK2, AK3, AK4, AK5, AK6, AK7, AK8, AK9, AKAIN1, AKAP1, AKAP10,
AKAP11, AKAP12, AKAP13, AKAP19, AKAP3, AKAP5, AKAP6, AKAP7, AKAP8, AKAP8L, AKAP9, AKIP1, AKIRIN1, AKIRIN2, AKNA, AKNAD1, AKR1A1, AKR1B1, AKR1B15, AKR1D1, AKR1E2, AKR7A2, AKT1, AKT1S1, AKT2,
AKT3, AKTIP, ALAD, ALAS1, ALCAM, ALDH16A1, ALDH18A1, ALDH1A1, ALDH1A2, ALDH1A3, ALDH1B1, ALDH1L1, ALDH1L2, ALDH2, ALDH3A1, ALDH3A2, ALDH3B1, ALDH4A1, ALDH5A1, ALDH6A1, ALDH7A1, ALDH9A1, ALDOA, ALDOC, ALG1,
ALG10, ALG10B, ALG11, ALG12, ALG13, ALG14, ALG2, ALG3, ALG5, ALG6, ALG8, ALG9, ALK, ALKAL1, ALKAL2, ALKBH1, ALKBH2, ALKBH3, ALKBH4, ALKBH5, ALKBH6, ALKBH7, ALKBH8, ALLC, ALMS1,
ALOX12, ALOX15B, ALOX5AP, ALOXE3, ALPK1, ALPK2, ALPL, ALS2, ALS2CL, ALX1, ALYREF, AMACR, AMBN, AMBP, AMBRA1, AMD1, AMDHD1, AMDHD2, AMER1, AMER2, AMFR, AMIGO1, AMIGO2, AMMECR1, AMMECR1L,
AMN1, AMOT, AMOTL1, AMOTL2, AMPD2, AMPD3, AMPH, AMT, AMY2B, AMZ1, AMZ2, ANAPC1, ANAPC10, ANAPC11, ANAPC13, ANAPC15, ANAPC16, ANAPC2, ANAPC4, ANAPC5, ANAPC7, ANG, ANGEL1, ANGEL2, ANGPT1,
ANGPT2, ANGPTL1, ANGPTL2, ANGPTL4, ANGPTL5, ANGPTL6, ANGPTL7, ANGPTL8, ANK2, ANK3, ANKAR, ANKDD1A, ANKDD1B, ANKFY1, ANKH, ANKHD1, ANKHD1-EIF4EBP3, ANKIB1, ANKK1, ANKLE2, ANKMY1, ANKMY2, ANKRA2, ANKRD1, ANKRD10,
ANKRD11, ANKRD12, ANKRD13A, ANKRD13B, ANKRD13C, ANKRD13C-DT, ANKRD13D, ANKRD16, ANKRD17, ANKRD18A, ANKRD18B, ANKRD2, ANKRD20A3P, ANKRD20A4P, ANKRD22, ANKRD23, ANKRD24, ANKRD26, ANKRD28, ANKRD29, ANKRD30B, ANKRD31, ANKRD33, ANKRD33B, ANKRD34A,
ANKRD34B, ANKRD35, ANKRD36, ANKRD36B, ANKRD36C, ANKRD37, ANKRD39, ANKRD40, ANKRD40CL, ANKRD42, ANKRD44, ANKRD45, ANKRD46, ANKRD49, ANKRD50, ANKRD52, ANKRD53, ANKRD54, ANKRD6, ANKRD60, ANKRD62, ANKRD63, ANKRD9, ANKS1A, ANKS1B,
ANKS3, ANKS6, ANKUB1, ANKZF1, ANLN, ANO10, ANO4, ANO5, ANO6, ANO7, ANO8, ANOS1, ANP32A, ANP32B, ANP32E, ANTKMT, ANTXR1, ANTXR2, ANTXRL, ANXA1, ANXA11, ANXA2, ANXA2R, ANXA4, ANXA5,
ANXA6, ANXA7, AOAH, AOC2, AOPEP, AOX1, AP1AR, AP1B1, AP1G1, AP1M1, AP1M2, AP1S1, AP1S2, AP1S3, AP2A1, AP2B1, AP2M1, AP2S1, AP3B1, AP3B2, AP3D1, AP3M1, AP3M2, AP3S1, AP3S2,
AP4B1, AP4E1, AP4M1, AP4S1, AP5B1, AP5M1, AP5S1, AP5Z1, APAF1, APBA1, APBA2, APBA3, APBB1, APBB2, APBB3, APC, APC2, APCDD1, APEH, APELA, APEX1, APEX2, APH1A, APH1B, API5,
APIP, APLF, APLN, APLP1, APLP2, APMAP, APOA1, APOBEC1, APOBEC2, APOBEC3B, APOBEC3C, APOBEC3D, APOBEC3G, APOBEC3H, APOC2, APOC3, APOC4, APOD, APOE, APOL2, APOL3, APOLD1, APOM, APOO, APOOL,
APP, APPBP2, APPL1, APPL2, APRT, APTX, AQP11, AQP3, AQP5, AQP6, AQR, AR, ARAF, ARAP1, ARAP2, ARAP3, ARB2A, ARC, ARCN1, AREG, AREL1, ARF1, ARF3, ARF4, ARF5,
ARF6, ARFGAP1, ARFGAP2, ARFGAP3, ARFGEF1, ARFGEF2, ARFGEF3, ARFIP1, ARFIP2, ARFRP1, ARG2, ARGLU1, ARHGAP1, ARHGAP10, ARHGAP11A, ARHGAP11B, ARHGAP12, ARHGAP15, ARHGAP17, ARHGAP18, ARHGAP19, ARHGAP20, ARHGAP21, ARHGAP22, ARHGAP23,
ARHGAP24, ARHGAP25, ARHGAP26, ARHGAP27, ARHGAP28, ARHGAP29, ARHGAP31, ARHGAP32, ARHGAP39, ARHGAP4, ARHGAP40, ARHGAP42, ARHGAP44, ARHGAP45, ARHGAP5, ARHGAP6, ARHGAP8, ARHGAP9, ARHGDIA, ARHGEF1, ARHGEF10, ARHGEF10L, ARHGEF11, ARHGEF12, ARHGEF15,
ARHGEF16, ARHGEF17, ARHGEF18, ARHGEF19, ARHGEF2, ARHGEF25, ARHGEF28, ARHGEF3, ARHGEF37, ARHGEF38, ARHGEF39, ARHGEF40, ARHGEF7, ARHGEF9, ARID1A, ARID1B, ARID2, ARID3A, ARID3B, ARID4A, ARID4B, ARID5B, ARIH1, ARIH2, ARIH2OS,
ARK2C, ARK2N, ARL1, ARL10, ARL13B, ARL14EP, ARL14EPL, ARL15, ARL16, ARL17A, ARL2, ARL2-SNX15, ARL2BP, ARL3, ARL4A, ARL4C, ARL4D, ARL5A, ARL5B, ARL6, ARL6IP1, ARL6IP4, ARL6IP6, ARL8A, ARL8B,
ARMC1, ARMC10, ARMC2, ARMC3, ARMC5, ARMC6, ARMC7, ARMC8, ARMC9, ARMCX1, ARMCX2, ARMCX3, ARMCX4, ARMCX5, ARMCX6, ARMH1, ARMH2, ARMH3, ARMH4, ARMS2, ARNT, ARNT2, ARPC1A, ARPC2, ARPC3,
ARPC4, ARPC4-TTLL3, ARPC5, ARPC5L, ARPIN, ARPIN-AP3S2, ARPP19, ARPP21, ARR3, ARRB1, ARRB2, ARRDC1, ARRDC2, ARRDC3, ARRDC4, ARSA, ARSD, ARSG, ARSI, ARSJ, ARSK, ARSL, ART3, ART4, ART5,
ARTN, ARV1, ARVCF, ARX, AS3MT, ASAH1, ASAH2B, ASAP1, ASAP2, ASAP3, ASB1, ASB12, ASB13, ASB16, ASB18, ASB3, ASB4, ASB5, ASB6, ASB7, ASB8, ASB9, ASCC1, ASCC2, ASCC3,
ASF1A, ASF1B, ASGR1, ASH1L, ASH2L, ASIC1, ASL, ASMTL, ASNS, ASPA, ASPG, ASPH, ASPHD1, ASPHD2, ASPM, ASPNAT, ASPSCR1, ASRGL1, ASS1, ASTE1, ASTN2, ASXL1, ASXL2, ASXL3, ATAD1,
ATAD2, ATAD2B, ATAD3A, ATAD3B, ATAD3C, ATAD5, ATE1, ATF1, ATF2, ATF3, ATF4, ATF5, ATF6, ATF6B, ATF7, ATF7-NPFF, ATF7IP, ATF7IP2, ATG10, ATG101, ATG12, ATG13, ATG14, ATG16L1, ATG16L2,
ATG2A, ATG2B, ATG3, ATG4A, ATG4B, ATG4C, ATG4D, ATG5, ATG7, ATG9A, ATIC, ATL1, ATL2, ATL3, ATM, ATMIN, ATN1, ATOH1, ATOH8, ATOSA, ATOSB, ATOX1, ATP10D, ATP11A, ATP11B,
ATP11C, ATP13A1, ATP13A2, ATP13A3, ATP13A4, ATP1A1, ATP1A2, ATP1A3, ATP1A4, ATP1B1, ATP1B2, ATP1B3, ATP2A1, ATP2A2, ATP2B1, ATP2B4, ATP2C1, ATP2C2, ATP5F1A, ATP5F1B, ATP5F1C, ATP5F1D, ATP5F1E, ATP5IF1, ATP5MC1,
ATP5MC2, ATP5MC3, ATP5ME, ATP5MF, ATP5MF-PTCD1, ATP5MG, ATP5MJ, ATP5MK, ATP5PB, ATP5PD, ATP5PF, ATP5PO, ATP6AP1, ATP6AP1L, ATP6AP2, ATP6V0A1, ATP6V0A2, ATP6V0B, ATP6V0C, ATP6V0D1, ATP6V0E1, ATP6V0E2, ATP6V1A, ATP6V1B2, ATP6V1C1,
ATP6V1D, ATP6V1E1, ATP6V1E2, ATP6V1F, ATP6V1G1, ATP6V1G2, ATP6V1G2-DDX39B, ATP6V1H, ATP7A, ATP7B, ATP8A1, ATP8A2, ATP8B1, ATP8B2, ATP8B3, ATP8B4, ATP9A, ATP9B, ATPAF1, ATPAF2, ATPSCKMT, ATR, ATRAID, ATRIP, ATRN,
ATRNL1, ATRX, ATXN1, ATXN10, ATXN1L, ATXN2, ATXN2L, ATXN3, ATXN7, ATXN7L1, ATXN7L2, ATXN7L3, ATXN7L3B, AUH, AUNIP, AUP1, AURKA, AURKAIP1, AURKB, AUTS2, AVEN, AVIL, AVL9, AVP, AVPI1,
AVPR1A, AVPR1B, AXDND1, AXIN1, AXIN2, AXL, AZI2, AZIN1, AZIN2, B2M, B3GALNT1, B3GALNT2, B3GALT2, B3GALT5, B3GALT6, B3GAT1, B3GAT2, B3GAT3, B3GLCT, B3GNT2, B3GNT4, B3GNT5, B3GNT6, B3GNT7, B3GNT9,
B4GALNT1, B4GALNT2, B4GALNT3, B4GALNT4, B4GALT1, B4GALT2, B4GALT3, B4GALT4, B4GALT5, B4GALT6, B4GALT7, B4GAT1, B9D1, B9D2, BAALC, BABAM1, BABAM2, BACE1, BACE2, BACH1, BACH2, BAD, BAG1, BAG2, BAG3,
BAG4, BAG5, BAG6, BAHCC1, BAIAP2, BAIAP2L1, BAIAP3, BAK1, BAMBI, BANF1, BANF2, BANP, BAP1, BAP18, BARD1, BARHL1, BARHL2, BARX2, BASP1, BATF2, BATF3, BAX, BAZ1A, BAZ1B, BAZ2A,
BAZ2B, BBC3, BBIP1, BBLN, BBOF1, BBOX1, BBS1, BBS10, BBS12, BBS2, BBS4, BBS5, BBS7, BBS9, BBX, BCAM, BCAN, BCAP29, BCAP31, BCAR1, BCAR3, BCAS2, BCAS3, BCAS4, BCAT1,
BCAT2, BCCIP, BCDIN3D, BCHE, BCKDHA, BCKDHB, BCKDK, BCL10, BCL11B, BCL2, BCL2L1, BCL2L10, BCL2L11, BCL2L12, BCL2L13, BCL2L14, BCL2L2, BCL3, BCL6, BCL6B, BCL7A, BCL7B, BCL7C, BCL9, BCL9L,
BCLAF1, BCLAF3, BCO2, BCOR, BCR, BCS1L, BDH1, BDKRB2, BDP1, BEAN1, BECN1, BEND3, BEND4, BEND5, BEND6, BEND7, BEST1, BET1, BET1L, BEX3, BEX4, BFAR, BFSP1, BFSP2, BGN,
BHLHA9, BHLHE22, BHLHE40, BHLHE41, BHMT, BICC1, BICD1, BICD2, BICDL1, BICDL2, BICRA, BICRAL, BID, BIN1, BIN3, BIRC2, BIRC3, BIRC5, BIRC6, BIRC7, BIVM, BIVM-ERCC5, BKGD, BLCAP, BLM,
BLMH, BLNK, BLOC1S1, BLOC1S2, BLOC1S3, BLOC1S4, BLOC1S5, BLOC1S5-TXNDC5, BLOC1S6, BLTP1, BLTP2, BLTP3A, BLTP3B, BLVRA, BLVRB, BLZF1, BMAL1, BMAL2, BMERB1, BMF, BMI1, BMP1, BMP15, BMP2, BMP2K,
BMP3, BMP7, BMP8A, BMP8B, BMPER, BMPR1A, BMPR1B, BMPR2, BMS1, BMX, BNC1, BNC2, BNIP1, BNIP2, BNIP3, BNIP3L, BOC, BOD1, BOD1L1, BOLA1, BOLA2, BOLA3, BOLL, BOP1, BORA,
BORCS5, BORCS7, BORCS7-ASMT, BORCS8, BPGM, BPHL, BPIFA2, BPIFB1, BPNT1, BPNT2, BPTF, BRAF, BRAP, BRAT1, BRCA1, BRCA2, BRCC3, BRD1, BRD10, BRD2, BRD3, BRD3OS, BRD4, BRD7, BRD8,
BRD9, BRDT, BRF1, BRF2, BRI3, BRI3BP, BRINP1, BRINP2, BRINP3, BRIP1, BRIX1, BRK1, BRME1, BRMS1, BRMS1L, BROX, BRPF1, BRPF3, BRSK1, BRSK2, BRWD1, BRWD3, BSCL2, BSDC1, BSG,
BSN, BSND, BST2, BTAF1, BTBD1, BTBD10, BTBD17, BTBD18, BTBD19, BTBD2, BTBD3, BTBD6, BTBD7, BTBD8, BTBD9, BTD, BTF3, BTF3L4, BTG1, BTG2, BTG4, BTK, BTN2A1, BTN2A2, BTN3A1,
BTN3A2, BTNL8, BTRC, BUB1, BUB1B, BUB3, BUD13, BUD23, BUD31, BYSL, BZW1, BZW2, C10orf143, C10orf53, C10orf55, C10orf67, C10orf90, C11orf24, C11orf52, C11orf65, C11orf68, C11orf71, C11orf91, C11orf96, C11orf97,
C11orf98, C12orf42, C12orf43, C12orf56, C12orf60, C12orf71, C12orf76, C14orf119, C14orf132, C14orf39, C14orf93, C15orf40, C15orf61, C16orf46, C16orf86, C16orf95, C17orf100, C17orf113, C17orf58, C17orf67, C17orf75, C18orf21, C18orf32, C18orf54, C18orf63,
C19orf12, C19orf25, C19orf38, C19orf44, C19orf47, C19orf48P, C19orf53, C19orf73, C19orf81, C1D, C1GALT1C1, C1GALT1C1L, C1orf122, C1orf141, C1orf159, C1orf162, C1orf167, C1orf174, C1orf198, C1orf21, C1orf210, C1orf226, C1orf232, C1orf35, C1orf50,
C1orf52, C1orf53, C1orf56, C1orf74, C1orf87, C1QBP, C1QC, C1QL1, C1QL4, C1QTNF1, C1QTNF2, C1QTNF3-AMACR, C1QTNF4, C1QTNF5, C1QTNF6, C1QTNF9, C1R, C1RL, C2, C20orf96, C21orf58, C21orf91, C22orf15, C22orf23, C22orf39,
C22orf46P, C2CD2, C2CD2L, C2CD3, C2CD4A, C2CD4C, C2CD5, C2orf15, C2orf42, C2orf66, C2orf68, C2orf69, C2orf72, C2orf76, C2orf78, C2orf80, C2orf81, C2orf92, C3, C3orf38, C3orf52, C3orf70, C3orf80, C3orf85, C3orf86P,
C4BPB, C4orf17, C4orf33, C4orf36, C4orf46, C4orf50, C4orf51, C5AR1, C5AR2, C5orf15, C5orf22, C5orf24, C5orf34, C5orf46, C5orf47, C5orf52, C5orf63, C6orf118, C6orf120, C6orf132, C6orf136, C6orf47, C6orf52, C6orf58, C6orf62,
C6orf89, C7orf25, C7orf57, C8A, C8G, C8orf33, C8orf34, C8orf44, C8orf48, C8orf58, C8orf74, C8orf76, C8orf82, C9, C9orf152, C9orf40, C9orf43, C9orf72, C9orf78, C9orf85, CA10, CA11, CA12, CA13, CA14,
CA2, CA4, CA5B, CA6, CA8, CA9, CAAP1, CAB39, CAB39L, CABCOCO1, CABIN1, CABLES1, CABLES2, CABP1, CABP2, CABYR, CACFD1, CACHD1, CACNA1A, CACNA1E, CACNA1F, CACNA1G, CACNA1H, CACNA1S, CACNA2D1,
CACNA2D3, CACNB1, CACNB2, CACNB3, CACNB4, CACNG2, CACNG3, CACNG4, CACNG6, CACNG7, CACNG8, CACTIN, CACUL1, CACYBP, CAD, CADM1, CADM2, CADM3, CADM4, CADPS2, CAGE1, CALB2, CALCOCO1, CALCOCO2, CALCR,
CALCRL, CALD1, CALHM5, CALM1, CALM2, CALM3, CALML3, CALML4, CALN1, CALR, CALR3, CALU, CAMK1, CAMK1D, CAMK2B, CAMK2D, CAMK2G, CAMK2N1, CAMK2N2, CAMK4, CAMKK1, CAMKMT, CAMKV, CAMLG, CAMP,
CAMSAP1, CAMSAP2, CAMSAP3, CAMTA1, CAMTA2, CAND1, CAND2, CANT1, CANX, CAP1, CAP2, CAPG, CAPN1, CAPN10, CAPN12, CAPN14, CAPN15, CAPN2, CAPN5, CAPN7, CAPN8, CAPN9, CAPNS1, CAPRIN1, CAPRIN2,
CAPS, CAPS2, CAPZA1, CAPZB, CARD10, CARD14, CARD19, CARD6, CARD8, CARF, CARHSP1, CARINH, CARM1, CARMIL1, CARMIL2, CARMIL3, CARNMT1, CARS1, CARS2, CASC3, CASD1, CASK, CASKIN1, CASKIN2, CASP1,
CASP12, CASP14, CASP2, CASP3, CASP6, CASP7, CASP8, CASP9, CASQ2, CAST, CASTOR1, CASTOR2, CASTOR3P, CASZ1, CAT, CATIP, CATSPER3, CATSPER4, CATSPERD, CATSPERE, CATSPERG, CATSPERZ, CAV1, CAVIN1, CAVIN2,
CBARP, CBFA2T2, CBFA2T3, CBFB, CBL, CBLB, CBLC, CBLL1, CBLL2, CBLN1, CBLN2, CBLN3, CBR3, CBR4, CBX1, CBX2, CBX3, CBX4, CBX5, CBX6, CBX7, CBX8, CBY1, CBY2, CC2D1A,
CC2D1B, CC2D2A, CC2D2B, CCAR1, CCAR2, CCBE1, CCDC102A, CCDC102B, CCDC106, CCDC107, CCDC110, CCDC112, CCDC117, CCDC12, CCDC120, CCDC121, CCDC122, CCDC124, CCDC125, CCDC126, CCDC127, CCDC13, CCDC134, CCDC136, CCDC137,
CCDC138, CCDC14, CCDC142, CCDC144NL, CCDC146, CCDC148, CCDC149, CCDC15, CCDC150, CCDC152, CCDC157, CCDC159, CCDC160, CCDC163, CCDC167, CCDC169, CCDC170, CCDC171, CCDC172, CCDC174, CCDC175, CCDC177, CCDC178, CCDC179, CCDC18,
CCDC181, CCDC183, CCDC184, CCDC186, CCDC191, CCDC192, CCDC196, CCDC22, CCDC24, CCDC25, CCDC27, CCDC28A, CCDC28A-AS1, CCDC28B, CCDC3, CCDC30, CCDC32, CCDC33, CCDC34, CCDC38, CCDC39, CCDC40, CCDC42, CCDC43, CCDC47,
CCDC50, CCDC51, CCDC57, CCDC59, CCDC6, CCDC61, CCDC62, CCDC63, CCDC66, CCDC69, CCDC7, CCDC71, CCDC71L, CCDC73, CCDC77, CCDC78, CCDC8, CCDC80, CCDC81, CCDC82, CCDC83, CCDC85A, CCDC85B, CCDC85C, CCDC86,
CCDC87, CCDC88A, CCDC88B, CCDC88C, CCDC89, CCDC9, CCDC90B, CCDC91, CCDC92, CCDC93, CCDC97, CCER1, CCHCR1, CCK, CCKBR, CCL17, CCL2, CCL25, CCL27, CCL28, CCL4L1, CCM2, CCM2L, CCN1, CCN2,
CCN3, CCN5, CCN6, CCNA1, CCNA2, CCNB1, CCNB1IP1, CCNB2, CCNB3, CCNC, CCND1, CCND2, CCND3, CCNE1, CCNE2, CCNF, CCNG1, CCNG2, CCNH, CCNI, CCNI2, CCNJ, CCNJL, CCNK, CCNL1,
CCNL2, CCNO, CCNQ, CCNT1, CCNT2, CCNY, CCNYL1, CCP110, CCPG1, CCR10, CCR3, CCR4, CCR5, CCR7, CCRL2, CCS, CCSAP, CCSER1, CCSER2, CCT2, CCT3, CCT4, CCT5, CCT6A, CCT6B,
CCT7, CCT8, CCZ1, CCZ1B, CD101, CD109, CD151, CD160, CD163L1, CD164, CD180, CD19, CD1D, CD200R1, CD226, CD24, CD247, CD248, CD274, CD276, CD2AP, CD2BP2, CD300A, CD300H, CD300LB,
CD300LD, CD300LG, CD320, CD33, CD34, CD38, CD4, CD44, CD46, CD55, CD58, CD59, CD63, CD7, CD72, CD74, CD83, CD8A, CD96, CD99, CD99L2, CDADC1, CDAN1, CDC123, CDC14A,
CDC14B, CDC16, CDC20, CDC20B, CDC23, CDC25A, CDC25B, CDC25C, CDC26, CDC27, CDC34, CDC37, CDC37L1, CDC40, CDC42, CDC42BPA, CDC42BPB, CDC42BPG, CDC42EP1, CDC42EP2, CDC42EP3, CDC42EP4, CDC42EP5, CDC42SE1, CDC42SE2,
CDC45, CDC50A, CDC50B, CDC5L, CDC6, CDC7, CDC73, CDCA2, CDCA3, CDCA4, CDCA5, CDCA7, CDCA7L, CDCA8, CDCP2, CDH10, CDH18, CDH2, CDH20, CDH23, CDH24, CDH3, CDH4, CDH7, CDH9,
CDHR2, CDHR3, CDIN1, CDIP1, CDIPT, CDK1, CDK10, CDK11A, CDK11B, CDK12, CDK13, CDK14, CDK16, CDK17, CDK18, CDK19, CDK2, CDK20, CDK2AP1, CDK2AP2, CDK3, CDK4, CDK5, CDK5R1, CDK5R2,
CDK5RAP1, CDK5RAP2, CDK5RAP3, CDK6, CDK7, CDK8, CDK9, CDKAL1, CDKL1, CDKL2, CDKL3, CDKL5, CDKN1A, CDKN1B, CDKN1C, CDKN2A, CDKN2AIP, CDKN2B, CDKN2C, CDKN2D, CDKN3, CDNF, CDO1, CDON, CDPF1,
CDR2, CDR2L, CDRT4, CDS1, CDS2, CDT1, CDV3, CDX1, CDX2, CDYL, CDYL2, CEACAM16, CEACAM18, CEACAM19, CEACAM21, CEACAM5, CEACAM7, CEACAM8, CEBPA, CEBPB, CEBPE, CEBPG, CEBPZ, CEBPZOS, CECR2,
CEL, CELF1, CELF2, CELF3, CELF4, CELF5, CELF6, CELSR1, CELSR2, CELSR3, CEMIP, CEMIP2, CEMP1, CENATAC, CENPA, CENPB, CENPBD1P, CENPC, CENPE, CENPF, CENPH, CENPI, CENPK, CENPL, CENPM,
CENPN, CENPO, CENPP, CENPQ, CENPS, CENPS-CORT, CENPT, CENPU, CENPW, CENPX, CEP104, CEP112, CEP120, CEP126, CEP131, CEP135, CEP15, CEP152, CEP162, CEP170, CEP170B, CEP19, CEP192, CEP250, CEP290,
CEP295, CEP350, CEP41, CEP43, CEP44, CEP55, CEP57, CEP57L1, CEP63, CEP68, CEP70, CEP72, CEP76, CEP78, CEP83, CEP85, CEP85L, CEP89, CEP95, CEP97, CEPT1, CER1, CERCAM, CERK, CERKL,
CERS2, CERS4, CERS5, CERS6, CERT1, CES1, CES2, CES3, CES4A, CETN2, CETN3, CFAP100, CFAP119, CFAP144, CFAP157, CFAP161, CFAP184, CFAP20, CFAP206, CFAP210, CFAP221, CFAP251, CFAP263, CFAP276, CFAP298,
CFAP298-TCP10L, CFAP299, CFAP300, CFAP36, CFAP410, CFAP418, CFAP43, CFAP44, CFAP45, CFAP46, CFAP52, CFAP53, CFAP54, CFAP57, CFAP58, CFAP61, CFAP65, CFAP68, CFAP69, CFAP70, CFAP73, CFAP74, CFAP77, CFAP91, CFAP96,
CFAP97, CFAP97D1, CFAP97D2, CFAP99, CFDP1, CFH, CFHR5, CFI, CFL1, CFL2, CFLAR, CFTR, CGA, CGGBP1, CGN, CGRRF1, CH25H, CHAC1, CHAC2, CHADL, CHAF1A, CHAF1B, CHAMP1, CHAT, CHCHD1,
CHCHD10, CHCHD2, CHCHD3, CHCHD4, CHCHD5, CHCHD6, CHCHD7, CHCT1, CHD1, CHD1L, CHD2, CHD3, CHD4, CHD5, CHD6, CHD7, CHD8, CHD9, CHDH, CHEK1, CHEK2, CHERP, CHFR, CHGB, CHIA,
CHIC1, CHIC2, CHID1, CHKA, CHKB, CHKB-CPT1B, CHLSN, CHM, CHML, CHMP1A, CHMP1B, CHMP2A, CHMP2B, CHMP3, CHMP4A, CHMP4B, CHMP4C, CHMP5, CHMP6, CHMP7, CHN1, CHN2, CHODL, CHORDC1, CHP1,
CHPF, CHPF2, CHPT1, CHRAC1, CHRD, CHRDL1, CHRDL2, CHRM3, CHRNA1, CHRNA2, CHRNA3, CHRNA5, CHRNA6, CHRNA7, CHRNA9, CHRNB1, CHRNB2, CHST10, CHST12, CHST13, CHST15, CHST2, CHST3, CHST6, CHST9,
CHSY1, CHSY3, CHTF18, CHTF8, CHTOP, CHUK, CHURC1, CHURC1-FNTB, CIAO1, CIAO2A, CIAO2B, CIAO3, CIAPIN1, CIART, CIB1, CIB2, CIB4, CIBAR1, CIC, CIDEA, CIDEB, CILK1, CILP, CILP2, CIMAP1C,
CIMAP3, CIMIP2B, CIMIP2C, CIMIP5, CIMIP6, CINP, CIP2A, CIPC, CIRBP, CIRSR, CISD1, CISD2, CISD3, CISH, CIT, CITED1, CITED2, CITED4, CIZ1, CKAP2, CKAP2L, CKAP4, CKAP5, CKB, CKLF,
CKLF-CMTM1, CKS1B, CKS2, CLASP1, CLASP2, CLASRP, CLBA1, CLCA1, CLCC1, CLCN1, CLCN2, CLCN3, CLCN4, CLCN5, CLCN6, CLCN7, CLCNKA, CLCNKB, CLDN1, CLDN10, CLDN11, CLDN12, CLDN16, CLDN18, CLDN19,
CLDN20, CLDN23, CLDN25, CLDN3, CLDN34, CLDN6, CLDN8, CLDND1, CLDND2, CLEC10A, CLEC11A, CLEC12A, CLEC16A, CLEC17A, CLEC18B, CLEC19A, CLEC2A, CLEC2B, CLEC3B, CLEC4A, CLEC4M, CLHC1, CLIC1, CLIC4, CLIC6,
CLINT1, CLIP1, CLIP2, CLIP3, CLIP4, CLK1, CLK2, CLK3, CLK4, CLMB, CLMN, CLMP, CLN3, CLN5, CLN6, CLN8, CLNK, CLNS1A, CLOCK, CLP1, CLPB, CLPP, CLPS, CLPSL2, CLPTM1,
CLPTM1L, CLPX, CLRN1, CLSPN, CLSTN1, CLSTN2, CLSTN3, CLTA, CLTB, CLTC, CLTCL1, CLU, CLUL1, CLVS1, CLVS2, CLXN, CLYBL, CMAS, CMBL, CMC1, CMC2, CMC4, CMIP, CMPK1, CMPK2,
CMSS1, CMTM1, CMTM3, CMTM4, CMTM7, CMTR1, CMTR2, CNBD2, CNBP, CNDP1, CNDP2, CNEP1R1, CNGA1, CNGA4, CNIH1, CNIH2, CNIH3, CNIH4, CNKSR1, CNKSR2, CNKSR3, CNN1, CNN2, CNN3, CNNM1,
CNNM2, CNNM3, CNNM4, CNOT1, CNOT10, CNOT11, CNOT12, CNOT2, CNOT3, CNOT4, CNOT6, CNOT6L, CNOT7, CNOT8, CNOT9, CNP, CNPPD1, CNPY2, CNPY3, CNPY4, CNR1, CNRIP1, CNST, CNTD1, CNTFR,
CNTLN, CNTN1, CNTN4, CNTN5, CNTN6, CNTNAP1, CNTNAP2, CNTNAP3B, CNTNAP3C, CNTNAP5, CNTRL, CNTROB, COA1, COA3, COA4, COA5, COA6, COA7, COA8, COASY, COBLL1, COCH, COG1, COG2, COG3,
COG4, COG5, COG6, COG7, COG8, COIL, COL11A1, COL12A1, COL13A1, COL15A1, COL16A1, COL17A1, COL19A1, COL1A1, COL1A2, COL21A1, COL22A1, COL23A1, COL24A1, COL25A1, COL26A1, COL27A1, COL28A1, COL2A1, COL3A1,
COL4A1, COL4A2, COL4A3, COL4A4, COL4A5, COL4A6, COL5A2, COL6A1, COL6A2, COL6A3, COL6A5, COL8A1, COL8A2, COL9A1, COLEC10, COLEC12, COLGALT1, COLGALT2, COLQ, COMMD1, COMMD10, COMMD2, COMMD3, COMMD3-BMI1, COMMD4,
COMMD5, COMMD6, COMMD8, COMMD9, COMP, COMTD1, COP1, COPA, COPB1, COPB2, COPE, COPG1, COPG2, COPRS, COPS2, COPS3, COPS4, COPS5, COPS6, COPS7A, COPS7B, COPS8, COPS9, COPZ1, COPZ2,
COQ10A, COQ10B, COQ2, COQ3, COQ4, COQ5, COQ6, COQ7, COQ8A, COQ8B, COQ9, CORIN, CORO1A, CORO1B, CORO1C, CORO2A, CORO2B, CORO6, CORO7, COTL1, COX10, COX11, COX14, COX15, COX16,
COX17, COX18, COX19, COX20, COX4I1, COX5A, COX5B, COX6A1, COX6A2, COX6B1, COX6C, COX7A2, COX7A2L, COX7B, COX7C, COX8A, COXFA4, COXFA4L2, COXFA4L3, CP, CPA1, CPA3, CPA4, CPA6, CPAMD8,
CPAP, CPB1, CPD, CPE, CPEB2, CPEB3, CPEB4, CPED1, CPLANE1, CPLANE2, CPLX1, CPLX2, CPM, CPN2, CPNE1, CPNE2, CPNE3, CPNE4, CPNE5, CPNE7, CPNE8, CPOX, CPPED1, CPQ, CPS1,
CPSF1, CPSF2, CPSF3, CPSF4, CPSF4L, CPSF6, CPSF7, CPT1C, CPT2, CPTP, CPVL, CPXM1, CR2, CRABP2, CRACD, CRACR2B, CRADD, CRAMP1, CRAT, CRB1, CRBN, CRCP, CREB1, CREB3, CREB3L2,
CREB3L3, CREB3L4, CREB5, CREBBP, CREBL2, CREBRF, CREBZF, CREG1, CREG2, CRELD1, CRELD2, CREM, CRHR1, CRIM1, CRIP1, CRIP2, CRIPAK, CRIPT, CRISP2, CRISPLD1, CRISPLD2, CRK, CRKL, CRLF1, CRLF3,
CRLS1, CRMP1, CRNKL1, CROCC, CROCC2, CROT, CRPPA, CRTAC1, CRTAP, CRTC1, CRTC2, CRTC3, CRX, CRY1, CRY2, CRYBA1, CRYBA4, CRYBB2, CRYBG1, CRYBG2, CRYBG3, CRYGA, CRYGB, CRYGN, CRYL1,
CRYM, CRYZ, CRYZL1, CS, CSAD, CSDC2, CSE1L, CSF1, CSF2RB, CSF3, CSF3R, CSGALNACT1, CSGALNACT2, CSHL1, CSK, CSKMT, CSMD1, CSMD3, CSNK1A1, CSNK1A1L, CSNK1D, CSNK1E, CSNK1G1, CSNK1G2, CSNK1G3,
CSNK2A1, CSNK2A2, CSNK2B, CSPG4, CSPP1, CSRNP2, CSRNP3, CSRP2, CST3, CST8, CST9, CST9L, CSTB, CSTF1, CSTF2, CSTF2T, CSTF3, CSTPP1, CT62, CTBP1, CTBP2, CTBS, CTC1, CTCF, CTDNEP1,
CTDP1, CTDSP1, CTDSP2, CTDSPL, CTDSPL2, CTF1, CTH, CTIF, CTNNA1, CTNNA2, CTNNA3, CTNNAL1, CTNNB1, CTNNBIP1, CTNNBL1, CTNND1, CTNND2, CTNS, CTPS1, CTPS2, CTR9, CTRB1, CTRB2, CTSA, CTSB,
CTSC, CTSD, CTSG, CTSL, CTSV, CTTN, CTTNBP2, CTTNBP2NL, CTU1, CTU2, CTXN1, CTXN2, CTXN3, CTXND1, CUEDC1, CUEDC2, CUL1, CUL2, CUL3, CUL4A, CUL4B, CUL5, CUL7, CUL9, CUTA,
CUTC, CUX1, CUX2, CWC15, CWC22, CWC25, CWC27, CWF19L1, CWF19L2, CX3CL1, CXADR, CXCL1, CXCL11, CXCL12, CXCL13, CXCL14, CXCL16, CXCL2, CXCL3, CXCL5, CXCL9, CXCR2, CXCR4, CXCR6, CXorf38,
CXorf58, CXXC1, CXXC4, CXXC5, CYB561, CYB561A3, CYB561D1, CYB561D2, CYB5A, CYB5B, CYB5D1, CYB5D2, CYB5R1, CYB5R3, CYB5R4, CYB5R5, CYBC1, CYBRD1, CYC1, CYCS, CYFIP1, CYFIP2, CYGB, CYLD, CYP11A1,
CYP1A1, CYP1B1, CYP20A1, CYP24A1, CYP26A1, CYP26C1, CYP27A1, CYP27C1, CYP2A7, CYP2E1, CYP2R1, CYP2U1, CYP2W1, CYP39A1, CYP46A1, CYP4B1, CYP4F12, CYP4V2, CYP51A1, CYP7B1, CYREN, CYRIB, CYSLTR1, CYSRT1, CYSTM1,
CYTH1, CYTH2, CYTH3, CYTH4, CYTL1, CYYR1, CZIB, D2HGDH, DAAM1, DAAM2, DAB1, DAB2, DAB2IP, DACH1, DACH2, DACT1, DACT2, DACT3, DAD1, DAG1, DAGLA, DAGLB, DALRD3, DAND5, DAO,
DAOA, DAP, DAP3, DAPK1, DAPK2, DAPK3, DAPL1, DAPP1, DARS1, DARS2, DAXX, DAZAP1, DAZAP2, DBF4, DBF4B, DBI, DBN1, DBNDD1, DBNDD2, DBNL, DBP, DBR1, DBT, DBX1, DBX2,
DCAF1, DCAF10, DCAF11, DCAF12, DCAF13, DCAF15, DCAF16, DCAF17, DCAF4, DCAF4L2, DCAF5, DCAF6, DCAF7, DCAF8, DCAF8L1, DCAKD, DCBLD2, DCC, DCD, DCDC2, DCDC2C, DCHS1, DCHS2, DCK, DCLK1,
DCLK2, DCLRE1A, DCLRE1B, DCLRE1C, DCP1A, DCP1B, DCP2, DCPH1, DCPS, DCST1, DCSTAMP, DCT, DCTD, DCTN1, DCTN2, DCTN3, DCTN4, DCTN5, DCTN6, DCTPP1, DCUN1D1, DCUN1D2, DCUN1D3, DCUN1D4, DCUN1D5,
DCXR, DDA1, DDAH1, DDAH2, DDB1, DDB2, DDC, DDHD1, DDHD2, DDI1, DDI2, DDIAS, DDIT3, DDIT4, DDIT4L, DDN, DDOST, DDR1, DDRGK1, DDX1, DDX10, DDX11, DDX17, DDX18, DDX19A,
DDX19B, DDX20, DDX21, DDX23, DDX24, DDX25, DDX27, DDX28, DDX31, DDX39A, DDX39B, DDX3X, DDX4, DDX41, DDX42, DDX46, DDX47, DDX49, DDX5, DDX50, DDX51, DDX52, DDX54, DDX55, DDX59,
DDX6, DDX60, DDX60L, DEAF1, DECR1, DECR2, DEDD, DEDD2, DEF6, DEF8, DEFB104A, DEFB105A, DEFB106A, DEFB121, DEFB124, DEFB125, DEFB126, DEFB128, DEFB132, DEFB134, DEGS1, DEK, DELE1, DEMA1, DENND11,
DENND1A, DENND1B, DENND2A, DENND2B, DENND2C, DENND2D, DENND3, DENND4A, DENND4B, DENND4C, DENND5A, DENND5B, DENND6A, DENND6B, DENR, DEPDC1, DEPDC1B, DEPDC4, DEPDC5, DEPDC7, DEPTOR, DERA, DERL1, DERL2, DERL3,
DERPC, DES, DESI1, DESI2, DET1, DEUP1, DEXI, DFFA, DFFB, DGAT1, DGAT2, DGCR2, DGCR6L, DGCR8, DGKA, DGKB, DGKD, DGKE, DGKG, DGKH, DGKI, DGKK, DGKQ, DGKZ, DGLUCY,
DGUOK, DHCR24, DHCR7, DHDDS, DHDH, DHFR, DHFR2, DHODH, DHPS, DHRS1, DHRS11, DHRS12, DHRS13, DHRS3, DHRS4, DHRS7, DHRS7C, DHRSX, DHTKD1, DHX15, DHX16, DHX29, DHX30, DHX32, DHX33,
DHX34, DHX35, DHX36, DHX37, DHX38, DHX40, DHX57, DHX58, DHX8, DHX9, DIABLO, DIAPH1, DIAPH2, DIAPH3, DICER1, DIDO1, DIMT1, DIO1, DIO3, DIP2A, DIP2B, DIP2C, DIPK1A, DIPK1B, DIPK1C,
DIPK2A, DIRAS1, DIRAS2, DIRAS3, DIS3, DIS3L, DIS3L2, DISC1, DISP2, DISP3, DIXDC1, DKC1, DKK1, DKK2, DKK3, DKKL1, DLAT, DLC1, DLD, DLEC1, DLEU1, DLEU7, DLG1, DLG2, DLG3,
DLG4, DLG5, DLGAP1, DLGAP3, DLGAP4, DLGAP5, DLL1, DLL3, DLL4, DLST, DLX1, DLX2, DLX3, DLX4, DMAC2, DMAC2L, DMAP1, DMC1, DMD, DMGDH, DMP1, DMRT1, DMRTA1, DMRTA2, DMTF1,
DMWD, DMXL1, DMXL2, DNA2, DNAAF1, DNAAF10, DNAAF11, DNAAF19, DNAAF2, DNAAF3, DNAAF4, DNAAF5, DNAAF6, DNAAF8, DNAAF9, DNAH11, DNAH12, DNAH14, DNAH2, DNAH3, DNAH5, DNAH6, DNAH7, DNAH8, DNAH9,
DNAI1, DNAI2, DNAI3, DNAI4, DNAI7, DNAJA1, DNAJA2, DNAJA3, DNAJA4, DNAJB1, DNAJB11, DNAJB12, DNAJB13, DNAJB14, DNAJB2, DNAJB4, DNAJB5, DNAJB7, DNAJB9, DNAJC1, DNAJC10, DNAJC11, DNAJC13, DNAJC14, DNAJC15,
DNAJC16, DNAJC17, DNAJC18, DNAJC19, DNAJC2, DNAJC21, DNAJC24, DNAJC25, DNAJC25-GNG10, DNAJC27, DNAJC28, DNAJC3, DNAJC30, DNAJC4, DNAJC5, DNAJC5B, DNAJC7, DNAJC8, DNAJC9, DNAL1, DNAL4, DNALI1, DNASE1, DNASE1L1, DNASE1L3,
DNASE2, DND1, DNER, DNHD1, DNLZ, DNM1, DNM1L, DNM2, DNM3, DNMBP, DNMT1, DNMT3A, DNMT3B, DNMT3L, DNPEP, DNPH1, DNTT, DNTTIP1, DNTTIP2, DOC2A, DOCK1, DOCK10, DOCK11, DOCK2, DOCK3,
DOCK4, DOCK5, DOCK6, DOCK7, DOCK8, DOCK8-AS1, DOCK9, DOHH, DOK1, DOK4, DOK5, DOK6, DOK7, DOLK, DOLPP1, DONSON, DOP1A, DOP1B, DORIP1, DOT1L, DPAGT1, DPCD, DPEP2, DPF1, DPF2,
DPF3, DPH1, DPH2, DPH3, DPH5, DPH6, DPH7, DPM1, DPM3, DPP3, DPP7, DPP8, DPP9, DPPA2, DPPA4, DPPA5, DPY19L1, DPY19L3, DPY19L4, DPY30, DPYD, DPYS, DPYSL2, DPYSL3, DPYSL5,
DR1, DRAM1, DRAM2, DRAP1, DRAXIN, DRC1, DRC10, DRC2, DRC3, DRC4, DRC5, DRC7, DRC8, DRC9, DRD1, DRG1, DRG2, DRGX, DROSHA, DRP2, DSC2, DSC3, DSCAM, DSCAML1, DSCC1,
DSCR4, DSE, DSEL, DSG1, DSG2, DSG3, DSN1, DSP, DST, DSTN, DSTYK, DTD1, DTD2, DTHD1, DTL, DTNA, DTNB, DTNBP1, DTWD1, DTWD2, DTX1, DTX2, DTX3, DTX3L, DTX4,
DTYMK, DUOX1, DUS1L, DUS2, DUS3L, DUS4L, DUSP1, DUSP10, DUSP11, DUSP12, DUSP13B, DUSP14, DUSP15, DUSP16, DUSP18, DUSP19, DUSP22, DUSP23, DUSP28, DUSP29, DUSP3, DUSP4, DUSP5, DUSP6, DUSP7,
DUT, DUX4, DVL1, DVL2, DVL3, DXO, DYDC1, DYM, DYNC1H1, DYNC1I1, DYNC1I2, DYNC1LI1, DYNC1LI2, DYNC2H1, DYNC2I1, DYNC2I2, DYNC2LI1, DYNLL1, DYNLL2, DYNLRB1, DYNLRB2, DYNLT1, DYNLT2, DYNLT2B, DYNLT3,
DYNLT4, DYNLT5, DYRK1A, DYRK1B, DYRK2, DYRK3, DYRK4, DZANK1, DZIP1, DZIP1L, DZIP3, E2F1, E2F2, E2F3, E2F4, E2F5, E2F6, E2F7, E2F8, E4F1, EAF1, EAF2, EAPP, EARS2, EBAG9,
EBF1, EBF3, EBF4, EBI3, EBNA1BP2, EBP, EBPL, ECD, ECE1, ECE2, ECH1, ECHDC1, ECHDC2, ECHDC3, ECHS1, ECI1, ECI2, ECM1, ECPAS, ECRG4, ECSCR, ECSIT, ECT2, ECT2L, EDA,
EDA2R, EDARADD, EDC3, EDC4, EDDM13, EDEM1, EDEM2, EDEM3, EDF1, EDIL3, EDN1, EDN2, EDRF1, EEA1, EED, EEF1A1, EEF1AKMT1, EEF1AKMT2, EEF1AKMT3, EEF1AKMT4, EEF1AKMT4-ECE2, EEF1B2, EEF1D, EEF1E1, EEF1E1-BLOC1S5,
EEF1G, EEF2, EEF2K, EEF2KMT, EEFSEC, EEIG1, EEIG2, EEPD1, EFCAB10, EFCAB11, EFCAB12, EFCAB13, EFCAB14, EFCAB5, EFCAB6, EFCAB7, EFCAB8, EFCC1, EFEMP2, EFHB, EFHC1, EFHD1, EFHD2, EFL1, EFNA2
